Gene list: KU1919 URINARY TRACT TenPx36
Species: Homo sapiens
Database: Enrichr library CCLE Proteomics 2020
Set type: proteins with high abundance in a cell line or tissue by mass spectrometry
Resource: https://portals.broadinstitute.org/ccle

Genes (1003):
EXTL2, NUMB, PTPRF, MARCHF6, CHIC2, GPR107, INTS6, ZNF281, NELFCD, MRPL9, LRP1, NR3C2, RHOT2, EPN2, SLC15A4, MRPL45, LMBRD1, IVD, MINK1, CHPF2, ETV5, GOLGA2, SLC25A44, MAN1B1, MRPL28,
LRFN4, CREBRF, NAIF1, APBA3, THEM4, F11R, ECE1, LRP5, GGCX, C2CD2, OLFML2A, NDUFB4, RBM6, TCTN3, ATRIP, TXNL4A, FMNL2, TSEN54, TENM3, WDR5, REEP4, NDUFB2, SIN3B, DUSP11, SMARCC2,
TENM1, CTNNAL1, TMED9, DUOX1, RAP1B, SHMT2, NAB1, DOLPP1, OCIAD1, OSER1, NDRG4, RTN4, TMCC3, BORCS5, NOL9, SEC22A, UHRF2, RALY, ADGRL1, TSLIG3B, ADGRG6, RRP9, NF1, DSG2, EPHB6,
DIABLO, BAZ2A, CDYL, ELAVL2, MT-ND5, RARS2, MFAP3L, BNC1, EFNB2, TXNRD2, VAMP8, IGSF1, ZBTB4, RBM25, MMP1, MEIS2, SLC71A2, PDZD8, SPRED2, DHRS9, CD9, ADCY6, MRPL21, CGAS, ELAVL4,
SEMA4B, BAIAP2L1, PKP4, MERTK, VWDE, YIF1A, TMUB1, F2R, MYOZ2, PLEKHM2, EHF, TRAPPC6B, ITGB4, PRPF8, MOCS1, MT-ND1, DOLK, KIAA0319L, PPP1R15B, TMEM115, SUDS3, MRPL44, F3, DPF1, LAMC2,
MDN1, AGAP2, PPFIA2, WDR87, TRPM2, NPC2, NAB2, GPATCH1, SLC38A1, HDGFL2, YIPF6, RGS20, EXOSC3, KIF23, ERLIN1, ANO6, EP400P1, ATP5F1E, JRKL, LIG4, MECR, RFWD3, RAB22A, SPRYD4, GATA4,
LRTM3, FRY, SLC6A11, PLGRKT, CTNNB1, PCDHGB5, MMAB, SLC26A11, SLC20A1, ADIPOR1, MBNL3, TERF2, CD59, DHODH, XTBD1, NRAS, IMMT, MTARC2, L1RE1, SF3B1, DMTF1, PDE8A, RTCB, TRIP4, ETHE1,
BOK, PTCD3, EIF2AK3, DUS2, LAD1, FBL, MRPL19, TPP1, ZBTB7A, LRWD1, DHX35, INVS, GNG10, COIL, NLGN2, SLC50A1, SDC4, CNIH1, IL27RA, TTC13, SIL1, LSM2, SNRPF, NDUFV1, ADAT3,
SEC61A1, NELFA, RPRD1B, PAPOLA, TMEM131, PIAS4, UQCC4, ITGA5, MED24, REEP3, GLYR1, PON3, ADGRF5, CLK3, SLC25A20, ATP5ME, LTBP2, TIMMDC1, TMEM67, ATP1A3, BCKDK, WWP2, FAM8A1, LAMB3, SRCIN1,
RAD1, TEX10, PTBP3, GTF2A1, JARID2, TNFRSF1A, NUDT8, ATP2B1, MIER2, NIPSNAP1, NPAS2, IGSF8, OXLD1, GTF2A2, USP39, ETFA, DSN1, CPD, HEXA, LAMB2, BPTF, TMEM205, NDUFA3, TM7SF3, HOXD13,
GOLGA5, LRCH2, EP300, CYB5D2, PLRG1, FMO5, DHRS1, CXXC1, ULBP2, TM9SF3, ATXN1, SRPRA, ARVCF, TNFRSF10D, FKRP, CDK9, RPP38, RPP30, MRPS14, S100A14, LSG1, TIMM29, PMS2, CKAP4, PIGG,
CD44, HCAR2, EXOSC7, H2AZ2, ENPP5, JOSD1, SLC2A4RG, ERCC6, MED28, EXOSC5, RTN4IP1, DYNC2I1, C1orf53, TUFM, LEMD2, C16orf96, PCDHGB3, CCNYL1, CST6, ANKRD50, HMGCL, RAB7A, ERO1A, CRYBG1, BCCIP,
PRELID3B, AGO1, SDAD1, MORC3, CTNND1, SAMM50, SENP3, ZDHHC7, TMED2, TBC1D23, EXOSC10, NDUFA11, KBTBD7, PITRM1, SLC1A5, H1-1, CDK17, CGB2, GALNS, WDR11, USP30, VPS9D1, MST1R, STX6, INTS5,
IFI27L2, UNC45B, FBN3, RNF167, CHD2, PSEN1, LTBR, RTN2, RXRA, EGFL7, ASCC2, RBM5, AREG, MTRF1, TOP1, LCOR, PGAP6, RPP14, UBR5, AFF4, UNG, GFRA3, MUTYH, CDK5RAP1, SLC6A9,
SUSD5, NPC1, FUCA2, CD274, CARD19, POLR3GL, CD58, C7, CD320, TMEM167B, ERGIC3, FAM241B, CD63, SLC7A2, HOXB7, LAYN, ECH1, SHISA4, CLINT1, HMGA2, RAB1C, CLCC1, PLTP, SPRYD7, CD19,
ARMC5, JCAD, HSDL1, DARS2, ALDH1L2, BAP1, APP, PANX1, GCC1, MFAP3, SLC25A24, IL4R, PRKAR2A, FUCA1, CCNK, TTC21A, PIGT, MIA2, RFX1, LMOD1, VCX3B, NPTN, SLC4A7, KLHDC7A, AMIGO2,
PIK3R3, ZFPM1, SATB2, DCBLD1, RNF185, PRNP, RNPC3, SARAF, NDUFS2, TEAD3, ETFB, FAF2, PTPRK, MED21, INO80B, SETX, NOVA1, RAB35, CTBS, FRMD8, CLK2, GORASP1, OXA1L, MAGI1, CPT1A,
PPFIA1, TTC7B, EPHA2, PMPCB, MBTPS1, NEFL, CCDC47, SNTB2, ARL8B, NT5E, MRE11, ITIH4, CIC, DENND11, BLZF1, RRAS, CLTB, LEPROTL1, APMAP, NACC1, ACOT13, SETD1B, TFPI2, YPEL5, CERCAM,
IL6ST, ACADVL, TRIM11, TSPAN9, NFASC, RAD17, NOMO2, SLC12A6, PKP3, ERCC4, KDM2A, TASOR2, GNG7, JMJD1C, RAD9A, NDUFA13, ZBTB11, CEPT1, TOR1AIP1, RBFOX2, SLC5A3, SLC37A3, PLEC, ADAM17, NCSTN,
WDR18, SLC35E1, UBTD1, AP4E1, PLEKHH3, METTL25, TESK1, MTX2, PPL, PSME3, SEZ6L, SLC9A1, KCTD10, STRA13, SEMA6B, LRRC4B, SDC1, TAOK2, SUMF1, RAB8A, ALX4, TINF2, BPNT2, TNKS2, POLR2E,
PTGS1, TMED5, PCK2, GNAI2, ZRANB2, PTGFRN, MBD6, BSPRY, MRPL15, RBM15, YIPF4, LRFN1, ADGRL3, SETD1A, QRICH1, SMPDL3A, ADAM10, EPHA1, ATP1A2, SALL4, INHBA, CLYBL, MILR1, PI4K2A, ZDHHC6,
ZNF48, AARS2, ANKRD24, RLIM, PISD, PRMT6, ATRAID, TPCN2, RRBP1, BSG, NECTIN2, C6orf89, KDM5B, TRMT61B, ZNHIT6, HAND2, MAN1A2, SLC39A3, GNAZ, KCNK1, INTS12, MCM3AP, NELFB, RTN3, SLC7A1,
LRIG2, LMAN2, PCK1, SLITRK5, EFCAB14, MED20, PLD3, DIRAS2, PPIL2, CMTM6, ANXA10, PTGIS, SFT2D1, PADI3, LARP7, ATP12A, NDUFS1, CERS5, S100A10, ESRRA, DLST, LAT2, ANKRD36, CRY1, SHANK2,
RMDN3, WDR83, DENND5A, SUCO, SYT1, PLEK2, MRPL57, RHBDD1, TRIP11, KDM4C, HEMK1, ITGB1, TM9SF4, NCBP1, MORF4L2, RAB12, NIPAL1, FKBP10, DDB2, AGK, LSR, MRPL34, S100A16, TRMT2B, MRPL24,
PCMTD2, GPHRB, NFS1, PELP1, TICAM2, OSBPL11, MRPL37, NHLRC3, ASXL2, MAB21L1, DRAM2, WFDC2, ATP1B3, TLE2, SUCLG2, LEMD3, MPDZ, GOSR1, SNRPB2, BTG3, PRPF40B, TMEM260, UPP1, SERPINA3, PSAP,
PRSS8, HSDL2, DDX20, GPT2, PLBD2, CLDN12, EGFR, GOLGA3, RAB38, AIF1, TM2D1, ZGPAT, NELL2, HSCB, ANGEL1, CDK12, PLEKHG3, PPP4R4, DCUN1D3, CADM1, CLSTN3, CAVIN3, QRSL1, SLC7A11, JUNB,
CD93, BNIP1, TXNDC5, GAL3ST1, GLCE, PVR, PHLDA2, CTSV, TMEM101, MARK2, RAB4B, COL17A1, EPHB4, UBXN11, SIPA1L3, APLP1, EFNB1, API5, WDR82, TPBG, PRPF38B, CCDC180, DCBLD2, MRPS7, LAS1L,
SSR4, COA1, SNRNP200, PMS2CL, SF3A3, LENG8, COX7A2L, ITGA2, NFYB, NOMO1, WDR26, GALC, COL4A6, GNB3, B9D2, VAPB, BRMS1, SCO1, ANKRD11, SGSH, IGF2BP2, MTG2, EXOSC1, SLC6A14, TP53BP1,
RBX1, OSBPL3, C19orf47, LDLR, COX20, BAK1, SVIL, BCL2L12, EFTUD2, RALGAPA2, CALB1, RAI14, ELL2, VDAC2, IBA57, FLYWCH1, INPP5A, TMEM120B, SNRPD3, RABL3, ARL10, PEX2, HIVEP2, YIPF3, RIN1,
CS, TAF1, HMGXB3, GALNT6, SART3, PPFIBP1, DDX23, XRN2, ANTXR2, KCTD17, ACE2, PPP1R1A, DLG2, DDX39B, PRPF6, NDUFA10, DDX46, CTC1, MGME1, HSPA13, TOR2A, PIAS3, ITGB5, DDX1, SUPT3H,
MRPL11, PIGS, HIRA, THNSL1, FOXA2, NUDT16, ZSWIM3, ZFTRAF1, ASPH, RAP1A, RAB3D, CDT1, FBXO10, SH2B3, NICOL1, FAM199X, SERPINB2, NR2F1, TMED10, MORF4L1, ATP5F1A, STOML2, XYLT1, CCDC71, TNFRSF10C,
CSNK1A1, RMDN1, MTX1, VARS2, NTNG1, UQCRC1, ZNF544, L3MBTL2, MIS12, NLRP1, SPOPL, TTC17, UQCRFS1, LRIG3, TP63, LDHD, POLR3E, RSBN1, SERPINB7, NAALADL2, PRPF31, CCNT2, ULBP3, STK16, PLA2G15,
SLC35F5, UQCRC2, SHKBP1, ACSL3, GDAP2, RPP40, FST, ATF6, ZNF419, SORT1, RAB23, BCL6, SERINC3, DHCR7, TRIM33, PZP, TRA2A, EPCAM, FBLL1, ALDH7A1, PPP1CA, LYPD3, ATP1A1, ZSCAN9, RBM11,
JUND, EXOSC9, VAPA, JAG1, SFXN3, ERN1, PC, CHP1, CLMN, SEC61B, ACVR1, POFUT1, DIPK1A, QSOX1, TIMP1, LAMA3, IER5, CD46, TOMM22, ASF1A, RABAC1, PGAM5, TMEM160, ALG13, CCND1,
CTNNA2, ITGB6, A2M, MRPL48, NEMP1, SSR3, CTR9, TMEM39B, AHCTF1, NR2C2, PHLDA1, MYORG, ELL, USP10, NRSN2, PCSK1N, CCNT1, RAB5B, SARDH, ZNF516, SETMAR, LMNB2, MRPS10, BTD, SLC16A1,
AEBP1, TFPI, CDC73, MRPL18, NDUFA12, MEAK7, MR1, ANKRD36C, SUOX, SCAMP4, SDR39U1, IFNAR1, CDON, SLC6A15, SLC33A1, GOLT1B, DCN, WDR20, STT3B, CTSF, TSPAN31, GNS, SFSWAP, OSBPL8, HERPUD1,
LAMP1, HMGA1, CTAGE15, POLR2D, LVRN, ABCC10, CSGALNACT2, UQCC1, MRPS21, STX8, NUDT6, GAA, SARS2, KCTD18, DCAF6, TMEM38B, GNB2, MET, NCF4, CXADR, SSR1, TASOR, SPOCK1, FOSB, SNRNP35,
ACBD3, KMT5B, PUF60, TIMM44, RCOR2, RBM12B, EXOSC2, ATL3, MRPL23, SEPHS2, SEMA3A, DPY19L4, RCE1, FZD6, POLR1E, SPTLC1, ENTPD6, ULBP1, ICAM2, SRBD1, SLC7A8, MRPL13, CYB5B, RECQL5, SON,
GLB1, VTI1A, RHBDF1, HAGHL, ENTPD2, NOVA2, GREB1, POFUT4, CAVIN1, GNG5, ITGA6, SLC29A2, PHETA1, TMEM181, ETFBKMT, HIVEP1, INO80, GPC3, PIF1, REV1, ADAMTS12, LIN28A, SLC38A2, CCDC51, RPP21,
GPAA1, GOLGA1, PCDHGA11, FURIN, FOSL1, GRPEL2, ZFC3H1, TMEM87B, NDUFS7, BAIAP2L2, EPHB2, LAMP3, TMBIM6, SNAP23, SPRED1, NR2F2, PMPCA, ACP6, TMEM63B, ASCC3, SIRT6, CSTF1, PARN, CWC22, NEU1,
NCLN, POLR2L, EFNB3
